# CLK3

Organism: Homo sapiens
Source: Harmonizome dataset Pathway Commons Protein-Protein Interactions
Set type: interacting protein
Association: protein-protein associations from low-throughput or high-throughput protein-protein interaction data
Measurement: association by data aggregation

CDC-like kinase 3. This gene encodes a protein belonging to the serine/threonine type protein kinase family. This protein is a nuclear dual-specificity kinase that regulates the intranuclear distribution of the serine/arginine-rich (SR) family of splicing factors. Two transcript variants encoding different isoforms have been found for this gene. Related pseudogenes are located on chromosomes 1 and 9. [provided by RefSeq, Jul 2008] (NCBI Entrez Gene Database, 1198)

Genes (100):
RPS6KA1, CDK4, TERF2, USP9X, CDK11A, HSPA5, EIF2AK2, TNPO3, BCLAF1, LARP1, EGFR, SUMO3, DDB2, LRRC1, PBXIP1, SUMO1, CDK11B, STOM, SRRM2, PSME3, OGDH, ARAF, DDX17, UBC, TRA2A,
TINF2, DHX30, EIF3B, ARID1B, PRMT1, ASCC3, RANGAP1, HELZ, ALPP, ATXN2, MASP1, RPS2, EED, FKBP5, HNRNPC, TSLIG3A, TP53, HSP90AA1, PSME3IP1, PML, TRA2B, PABPC1, KPNB1, RPS6KA6, KPNA2,
TERF1, SUMO2, RAF1, KPNA1, RPS6KA4, CLK2, LBR, DDX5, RBBP6, RBM33, CDK9, IKBKG, CHD8, SRPK2, APP, CTTN, LRPAP1, NUFIP2, CDC37, CHEK1, NCOR2, ZNF106, TSR1, YWHAQ, USP7,
MEIS1, SART1, SLAMF7, RPS6KA3, THRAP3, ERBB2, SUV39H1, ATXN2L, PABPC4, DDR1, PRMT5, GPATCH8, SCRIB, USP11, MCAT, YWHAG, H2BC21, BEND3, CHUK, NEDD4, SQSTM1, RLF, SRSF7, HSP90AB1, NRF1

Link: http://www.ncbi.nlm.nih.gov/gene/1198
